Organism: Homo sapiens
Source: Harmonizome dataset PhosphoSitePlus Phosphosite-Disease Associations
Set type: disease
Association: protein-disease associations where mutation of phosphosite on protein is implicated in disease
Measurement: association by literature curation

Genes (17):
AKT1, BCAR3, CTNNB1, GSK3A, GSK3B, H3C1, IRS2, JUN, JUND, RB1, RIPOR1, RPS17, STAT1, SYNM, TAF13, TNS3, USP10

Gene list: melanoma skin cancer
disease cluster belonging to disease group cancer (Genetic Association Database)
